Rlim (ring finger protein, LIM domain interacting)
Mus musculus, RegNetwork

Targets (1):
- Zfp42 (zinc finger protein 42)
